Organism: Homo sapiens
Source: miEAA, NPInter mature

microRNAs (3):
hsa-miR-485-3p, hsa-miR-499a-3p, hsa-miR-539-3p

microRNA set: RP11-265N6.2
